Organism: Homo sapiens
Source: Enrichr library PFOCR Pathways 2023
Set type: genes read from a pathway figure of a published paper
Resource: https://pfocr.wikipathways.org/

Genes (18):
MMP3 IL6 SMAD3 NEDD9 MTOR TGFB1 SMAD7 CDH1 BMP7 SMAD5 GSK3B SMAD2 ILK LPA STAT3 HGF SMAD1 CDH2

Gene set: PMC6682706 F1
Study: PMC6682706
